# Sec62/Sec63 complex

Organism: Gallus gallus
Source: Gene Ontology annotations
Aspect: cellular component
Evidence codes: IBA biological aspect of ancestor

A protein complex involved in the posttranslational targeting of proteins to the ER. In yeast, it is a tetrameric complex consisting of Sec62p, Sec63p, Sec71p and Sec72p.

Genes annotated directly (1):
- SEC63 (SEC63 homolog, protein translocation regulator): part of, IBA

Identifier: GO:0031207
Synonyms: ER protein translocation subcomplex; Sec62/63 complex
Parent terms: is a membrane protein complex; is a endoplasmic reticulum protein-containing complex; part of endoplasmic reticulum Sec complex
